# nitrogen compound metabolic process (part 1 of 2)

Organism: Homo sapiens
Source: Harmonizome dataset GO Biological Process Annotations 2015
Set type: biological process

The chemical reactions and pathways involving organic or inorganic compounds that contain nitrogen, including (but not limited to) nitrogen fixation, nitrification, denitrification, assimilatory/dissimilatory nitrate reduction and the interconversion of nitrogenous organic matter and ammonium. (Gene Ontology, GO_0006807)

Genes (4883):
ZBTB48 ZSCAN9 PRDM5 ZNF417 E2F7 RUNX3 RAD54L POLR3G ARV1 ST8SIA5 MCMBP ZNF775 SLC52A3 GABPA RPIA CAVIN1 CHIA TBL3 UBR5 TRIM37 ZNF611 LIG3 BHMT2 EGR4 TDP1
CLNS1A FEV APOA2 PML ABCC5 SAP130 CKB USP7 SMAD2 ZNF251 HNF4G PHOSPHO1 TAF1L SNRPF ASPG INO80E SRSF5 AIRE CUBN SMAD4 ZNF551 ZSCAN4 IL33 CDC45 SNCB
CYP1A1 MRTFA METTL25B FAAP24 ZNF286A MSC GPR37 NKX3-2 AFF2 SPHK2 TAOK3 DDX46 ENTPD8 CHD7 RPL22 AHCY RPS5 UTP14A VARS1 ZNF429 IKZF3 SYCE3 UGGT2 LIF NEIL3
BAZ1A PURA TP53INP2 NME6 CARM1 EBF2 TBX21 PRKRA KPNB1 GFI1 HIPK1 RPS4X ZNF19 UTP25 GTF2IRD2 FOXM1 BRD9 UVRAG ATIC OTUB1 GPT ZDHHC21 DAPK3 LYG2 RARG
MORF4L1 ZNF354C BRWD1 KDM4E SNRNP48 SLC9A1 HOXB7 ITGB8 MORF4L2 DPY30 PRPF3 HTATSF1 SCML4 MPHOSPH8 PSMC4 ZNF326 DEAF1 VIPAS39 HOXA10 EGR2 MT-CO1 UPB1 ADCY7 HGF CGGBP1
RNASE3 B4GALNT1 UPP2 ZNF845 NR5A2 PCBD2 FANCM INTS4 RPS25 KDM4D RBM3 LONP1 ZNF721 ATXN1 GSK3A BHLHE22 EYA1 PARP3 SLC29A2 DIO3 PGM3 ABCB6 ZNF407 ZNF540 RUNX1
RPL26L1 RPS4Y1 ODC1 NUP62 NRIP1 TAL2 UNG THRA THOP1 REC114 GTF2H3 SUV39H2 HDAC2 NFKBIZ PANK2 THOC5 TFIP11 SMC5 KMT5A TCF3 HNRNPH1 PTTG1 RAX2 BAZ2B PAX9
PDCD7 CYP1A2 PRDM2 ZNF335 CHST13 AR CHST11 ZBTB33 ICE2 SMAD5 COLQ NAB2 LRIF1 TARS2 PCBD1 NME7 MUS81 DDC PIWIL4 CTNNB1 EXD2 GLIS2 YARS1 SMC2 METTL2A
CASP3 TFAP4 AK1 WDHD1 GGT1 HOXD10 MEN1 MTA1 TRMT44 ZNF8 PPP1R1B RBMY1B NR0B2 HNRNPH3 H2AX DPF3 GEMIN2 B3GNT4 ORMDL1 CHTF18 GLB1 BRCC3 NUP93 SFSWAP FANCI
SLC44A5 PSMD4 ZNF300 NUP214 CARS1 GGT5 PRDM14 CDK2 ZSCAN29 B4GALT1 ZNF629 DUX1 ZNF681 DBH TRMT61A AASDHPPT POU2F1 NAT8 RPL23 ZNF71 RPS13 AEBP1 MED4 SNRNP200 PDE6B
ASPA PDE4A SLC7A5 PTMS ZNF277 TCEANC2 DCK PAPOLG CPSF6 NADK SOX5 ZRANB3 PGLYRP3 ERG TLE2 POLR2L ISCU SOD2 RPL37A ZNF680 PCGF3 PAICS SPIC LPIN2 RBMY1E
IKZF5 COMMD1 CHRAC1 SAMHD1 ZFHX3 MED29 USP10 ACER1 BANF1 NEUROD1 DSEL SIM2 NMRK1 ZKSCAN1 EXOSC6 ZNF766 ABAT TINF2 CD44 RPS23 EIF4A3 ZNF576 ZNF485 RCOR2 RBL1
DHPS ZNF707 TSHB CCDC88A SEC11C SCMH1 CRTC1 WRNIP1 ZNF519 KHSRP DMAC2L IFT57 PRDM15 CHSY1 IKZF4 H3-4 UBE2L3 POLR2K RPS9 B4GALT7 TSSK6 TGFB1 PARPBP DNASE1 ZNF425
LPCAT3 SRR FOXK2 MED12 EXO5 CETP ING3 QKI KMT5B ZNF304 HS3ST2 PCSK1N MAOB IRF8 USP9X SAMD4B SLC19A2 HNRNPA1L2 TCF12 NFE2L1 GTF2I HARS1 LY6E MYBL1 DNMT1
LAS1L XRN2 DTYMK RPL12 MAPK13 SMC4 MED7 CRNKL1 CTNND1 DRGX SMPDL3A DBP ZNF737 CHD9 AOC2 EIF3E ZNF143 ALDH7A1 ASPDH NASP MED20 CERS5 ELL NUP155 GLI1
ZNF503 USP1 PLAAT3 ZNF136 RPL11 EREG CYCS PON1 HDAC10 TP53RK SRSF10 PSMD7 DCLRE1C TOX2 FAM111A ZNF484 FEZF1 CDK13 PIM1 GSTA3 TPI1 SIX3 FOXK1 ADCY9 SLC29A1
CHIT1 KDM5A GCM1 ZNF224 VSX1 TONSL DPYSL3 ENO1 ATF4 ZC3H12A JUN ZNF25 PBX1 ABL1 PSMD11 ADAT2 POLE NKX2-3 NPAS3 PRDM13 CNOT6L MBNL2 DIRAS3 SMPD4 SRSF9
POP4 GSPT1 GTPBP3 UXS1 ATP5F1A NDUFS1 ABCD4 EXT1 ZNF354B HNRNPDL BPHL MXD3 RPL27 XRN1 RBBP7 RNF212 USP22 ALDOA ST6GALNAC3 ZNF253 HDGFL2 HMOX1 HOXC6 PADI3 SOHLH1
RBM4B SMYD2 PRPSAP2 GCSH RPL27A SCYL1 SF3B6 ZNF621 ALKBH3 FASLG OAT NPAS1 GAMT CRY1 B4GALT2 TCEAL8 DPRX ALKBH4 AKR1C1 CIITA MEF2C THAP11 HIF1A NIT1 GMPPB
SREK1IP1 ZNF566 BATF3 CDK1 ETV3L GAR1 ITPA MED13 RAD52 PSMC3IP PCBP3 ZNF410 UGT1A1 ING5 CCNH TAF5L FXN SULT1A1 ATP5MG ZRSR2 PLAGL2 PLA2G5 CSDE1 SRRT AKR7A2
THAP7 EXTL1 NOP58 PAWR DGCR8 ZNF785 HNF1A ARSB RRP7A ZFP57 TEF TRIP12 HNRNPLL RXRB EP300 PPP1R13L ERCC2 FOXR1 SUV39H1 ZNF257 TOPORS DNAJA3 OAZ3 NCBP2 MAFK
FOXH1 CKM NAGA POLG2 PDCD11 LYL1 GCHFR IDH3B MAOA RPS7 GINS1 TBX18 MEOX1 PRSS1 ZNF263 CNOT12 HUS1 TOP3B ZMAT5 ZNF44 HAND2 NME5 HOXB6 NUDT3 ZSCAN22
PRPF19 ATP5PB SLC35A3 TET1 RMI2 PAM DEGS1 GLI2 TBX15 ETV7 PDE8A MOV10 ZBTB16 UBE2N HOXD1 MAGI3 PTH ALYREF RPL3 BBOX1 CSPG5 TP73 DNASE1L2 THRB XYLT2
ACADM PRDM8 NOTCH2 TPK1 MED25 PLOD1 PAX5 ASNSD1 MED19 CARF SULT2A1 ERBB4 MSH2 EARS2 ALX3 ZBTB7B ITIH6 LYVE1 ZNF174 RBM22 ASCL3 MTARC2 KMT2A NFATC3 SF3B5
FTSJ1 USP39 GNE ZNF599 TDRD9 DRAP1 CRTC3 HORMAD1 ESRRG PRG3 PKNOX1 ARID3A TDG USF1 RARB RPAIN HS6ST2 ZSCAN1 ELL3 DMBX1 NFYB RFC1 KDM1B FHIT HSF1
LCORL CDC73 SOX14 RPS14 TWIST2 ATF7 ZBTB39 LHX3 UBE2D1 SUPT3H ZNF565 SLC27A1 ZNF606 ZNF667 ATP5F1E GUK1 ARSJ NUP210 MEAF6 ZNF281 ZNF169 CPSF7 LSM3 POLR1G SET
PCSK6 POLRMT HMBOX1 RPS19 PHF3 RPP30 EZH1 DARS1 RNASE1 ZC3H12D NOX4 ASS1 SCAF8 CACNA1A PSMA6 ZBTB49 PEG3 ELOF1 MGAT1 MYBBP1A ZNF682 ITGB3BP GBA3 POLR2M SRSF1
ATG5 ZNF345 NOVA1 NFIB SLC50A1 ZNF518A WARS2 NPAS4 MYOD1 DQX1 ACADL BUD13 SERINC2 MXI1 ELF3 BMPR2 KLF11 MTHFD2L TYW3 POLR1B RAD21L1 DDX54 ZFHX2 ZNF219 NCOA7
HABP4 PHF10 ZNF74 VPS72 CYP3A5 PUF60 NOP56 SAMD8 IKBKG ZC3H8 GPC6 MUTYH ASH2L CMPK2 ALDH18A1 SMURF2 RNMT TBPL2 RBFOX1 PCSK7 ZSCAN32 SKI ARG2 ZNF594 RAD51AP1
REV3L FOXO4 PHF8 POLR1C RNPC3 ZGPAT ENTPD3 PSMF1 DBI ITIH4 ZNF549 BACE2 M1AP KHDRBS1 HSF4 HNRNPA1 TAF1D MRE11 HDAC1 KANK1 GRSF1 ADORA2A TTF2 SETSIP SF3B2
MTERF4 AGT CREBL2 SOX13 PHTF1 MPST GPC2 TAF6 HPGDS SLC2A4RG HOXB4 RAD17 NMNAT2 ST6GALNAC5 POLR3C LBX2 USP47 AMPD3 ANP32A B4GALT5 HOXD12 OSGEPL1 RPP38 NT5M NELFA
ZNF398 EGLN2 FOXN1 DDX39B ZNF730 HOXC10 TLE3 ZEB1 INSM1 IMP4 ETV5 POU6F2 ID4 TCF7 SLC25A33 PCGF1 INTS1 PIF1 DDX51 ORC2 ZIC2 SLC5A5 PCYT1B ARGLU1 TTN
NCOA6 ERCC3 PANK3 EYA4 ATXN7L3 AICDA ZNF41 CHURC1 SAT2 HNRNPH2 MEIS2 NFIL3 ZNF189 BMAL2 TENT4B AOX1 PDE4B TEAD2 HSPG2 LMCD1 TRMT6 ZBTB24 ZNF587 FAAP100 TLE1
RPL37 HLTF NFRKB CDKAL1 TUT1 STUB1 P2RX4 ZNF76 SPCS2 PPIA ATP5F1B MAT1A POLE4 L3MBTL4 ST8SIA2 CREM PSPH PARP2 RNASE2 ADAT1 TDP2 ZNF626 ST3GAL2 PLA2G2A UROD
MUM1 DNASE2 CEBPB HS6ST1 TBPL1 PNKD ZNF397 MED9 INSM2 GSX2 WTIP DDX47 TST SRSF3 NQO1 AXIN2 FBXO6 ERO1B ATP23 ITIH3 COMMD5 CSTF3 YTHDC2 ZNF134 GTF3C1
HMGCR CTIF HYAL2 KAT2B DNAJC8 ZNF610 NKX2-5 NKAP ZNF446 NR1I2 BRD8 DFFA KLF7 UTP15 RELA ZNF750 ZNF574 ENTPD1 HELT ADSS2 RPL10A RPL10 BBX TGDS SND1
CEPT1 MKX MBD3L1 TSR3 ZNF513 ZNF366 SEPHS2 NBAS SSU72 ZNF524 TGIF1 OCLN EHMT1 ZCRB1 TREX1 PSMA1 DDB2 ZSCAN18 MPHOSPH6 IRX5 OGG1 ZNF267 ZNF391 CKMT2 TYMP
ALDH9A1 GCDH KERA SUCLA2 ORMDL2 SETMAR GUCY1A1 HAND1 NUP107 DBT CDC5L INTS9 IDE ZNF23 RCOR1 UBTF MOCS2 ZFHX4 SQOR VPS36 PUS7L ELK1 ZNF696 PLA2G15 DNMT3A
CTH HS3ST5 HENMT1 RPL8 RBM27 ATF6B PRMT7 ENOSF1 FYRD1 ESRP2 SNRNP35 NCOA3 RFC3 DMGDH CERS1 FOXF2 AK8 IYD IFI16 CHST14 PWP1 ALOXE3 MCEE CACNB4 TBX2
COMMD8 PAXBP1 UPRT SWSAP1 ACE2 CD40LG MBD3 ADRM1 ACHE GADD45A ZNF552 FANCC POLL ZNF559 PSME3 ZNF561 APOBEC3C PURB CHD2 DUS1L MAPK12 IL1B TFDP2 ZNF562 ZNF619
CHI3L1 LMO4 CREB3 TIMELESS NIFK RAD51D SNRNP25 DMD SETX CAD REST GPC3 ZNF414 ELP5 ZNF420 EXT2 NR2E1 CIPC NACC1 MLXIPL BARHL1 ELF1 BANP NKX6-3 ACTR8
DDB1 ZNF532 ARID3C WBP11 PSMB3 UQCRH ZNF175 DPPA2 SPATA24 FANCA PIAS2 ZNF318 TAF4B ADCY8 TCEAL7 TRMT1 PRKCB NR1H2 GSTO1 ARRB1 PRIM2 RCOR3 CETN2 GMNC TDRKH
NOLC1 NOP2 ZSWIM7 RBMS1 YY2 MMUT ALDH1L2 THAP9 ENPP7 ZNF668 PPP2R2A ZSCAN21 GUSB NSF TPRKB AGO3 RPL19 CPT1C ADNP2 BCCIP PHOX2B TERF2IP PUS10 TRERF1 RRP1
PRIM1 POU3F4 KYAT3 MED31 MLLT10 ZNF26 AIMP1 HOXB13 CDKN2D ZNF232 ZNF135 PUS3 ZNF486 MAFG ASF1B COASY ARHGAP22 ZNF735 HSD17B10 SLC1A3 SALL3 RPL35 PPCDC COPRS MBD3L4
TRIM22 VPS9D1 HNRNPD TCEAL2 TADA3 ZNF112 B4GALT6 CCAR1 PDE7B ERCC5 MCCC2 ZNF333 ZKSCAN8 BRD7 ZNF260 AQP1 XYLT1 ZNF215 TIPIN GSS GSR SARS1 GFI1B GLIS3 TRIM28
CHD1L SRY NEDD4L NEUROG1 POLE2 FECH ARID1A HEXIM2 TCF24 SLC25A13 ELOB SMPD3 SNRPN GSTM4 RPL4 NCAPD3 RBFOX2 DDX17 UGT8 LDB1 FA2H ZNF517 ZNF821 BCAT2 PSMB9
THNSL2 CD2BP2 XRCC2 CBFB CHMP1A GNAS RPS20 CELF2 HS2ST1 TMF1 CBX6 BSX ZSCAN26 NDN RPL18 LMX1A AKR1B1 GLUL DHX8 CREB3L3 ZNF148 GARS1 HNRNPM POP1 RPL15
UTP18 HSF2 UBC UQCRC1 SRBD1 BNC2 L3MBTL2 CCNC NT5C2 HCFC1 SOX1 FEN1 TBX22 ZNF438 SMG5 INO80B IMP3 RPL29 CLSPN ZNF93 NSUN4 CAND2 ZNF705D DEDD2 ELOA3DP
EPC1 DAO SDSL TBX3 PLA1A CHPT1 ZNF703 RPL36A JADE1 FOXI2 SUGP1 MC1R PRODH2 TYW1B CNOT9 FOSL1 TREX2 RPRD1B HOPX RIOX1 POLR3F ZNF891 ZBTB26 UBE2D3 EXOSC5
ZNF337 GCH1 PSME2 ZNF700 IRF4 SALL4 B4GALT4 NOCT CNOT6 KIT SMARCC2 DARS2 PSMD5 PYM1 SNRNP27 APOA1 NUP54 ING4 PPP1R10 LIG1 MTR GTF3C2 ALDH4A1 RPL6 IRF2
PIWIL1 NKX2-1 B3GAT3 ENTPD2 FABP5 EGF GCAT UTP11 IRF2BP1 DEPDC1 ZNF616 RAMAC PTBP1 LARS1 ZNF362 MTERF1 DVL1 ZNF761 AFF3 SNRPB2 FKBP6 GSTM1 RNF14 ESR2 NEUROD2
TYW1 ZBTB32 SCRT1 MLYCD GLS ADAD2 EXOSC8 CAV1 XDH RPL7A MYO18A LSM11 GUCY2D FIGNL1 BNC1 ENPEP GMPPA SP110 LPIN1 VAX2 ZNF132 ETS2 ZNF329 TENM1 GPC4
ORC5 RBM28 PABPC1L SMARCA2 TCEA2 POU2AF1 LIN54 CCNE1 RPS2 RPL32 CREBZF NABP1 IRF5 CRAT RC3H1 TSHZ1 ITIH1 ELOA3BP VAX1 SUPT6H ZNF627 RAD51B BCL11A PPT1 FOXI1
GLCE NCSTN PDX1 PRPSAP1 RXRG DDX23 ZNF846 MAEL PIWIL2 ASH1L EID1 ZNF213 ERN2 ZNF638 RPL24 GTF3C6 ARNT2 SNRPB GEMIN6 EGR3 SP2 GHR MDH2 ADSS1 SRFBP1
RPS21 FRG1 RPUSD2 RPL39 ARSG ELP3 HIVEP1 CYTL1 EPC2 MCCC1 HES4 ACP5 XPA ZNF69 MAGOH BRD4 ATF5 GOT1L1 RPS3A NKX3-1 IRF6 OGA SOX7 EXOSC1 NAF1
SRSF11 IARS1 TRNT1 TRRAP MAGEA1 ESCO2 ZNF689 ZNF676 ZNF273 PAX2 RPA3 FRYL ORC6 ABRA PSMD3 SNF8 ADCY3 HGD ZFP42 FOXA2 ADM ZNF230 SGF29 DDO PNRC1
LSM4 ATOH1 UPP1 CSRNP2 ZNF770 VNN1 PHGDH TRUB1 SEC14L2 SAMTOR GABPB2 PDE12 GUCY2C BTG2 RPL14 KEAP1 SLC25A38 KIN ARX RPAP2 ELP1 DIS3 URM1 RNASEH2A KMT2D
RBBP4 CPT1A MGMT NRBP1 CHD8 SIRT2 MDC1 RPL7 ZFYVE26 AK2 PABPC3 CTRB2 PTGDR ZNF114 SCAND1 ZNF181 CHPF DMC1 ZBTB1 HELZ2 PLA2G12A HIF1AN CDK9 MIXL1 ZNF701
SETD3 HIC1 HOXC12 PQBP1 HEXIM1 GOT2 SF3B1 LSM7 MTHFD1 BCAT1 ZNF546 ATMIN RARS1 DMRTC2 ZNF664 G6PC1 NABP2 MBOAT2 TSC22D4 VARS2 DHX38 AQR QDPR NUP205 BDH2
GSTA2 AK5 CMA1 CHKB DLG2 UQCRC2 LTA4H PAX4 OLIG2 CPE DNPEP PNPLA8 ZNF12 SF3A1 RNF111 SATB2 ZNF432 B3GALT6 KDM5B ZNF571 GAL3ST1 SUB1 AMT TBL1Y TBX19
ESR1 SYMPK RALY CPS1 NSD3 NACA GTF2A1L RHOXF1 LARGE1 POLR1F MPI BAHD1 TFAM PUDP PPARA SARS2 ETF1 ZCCHC8 SMG9 MLH3 SF3B3 ZNF182 MYT1 SGMS1 CERK
NCOR2 EGLN1 RPL13 PNPO RBM25 DCPS RORC CREB3L2 ETV1 WWC1 KLF8 PPA2 CRTC2 ZNF264 PAX3 LSM5 ID1 ZNF683 ETV6 PMS2 CARNS1 RNLS EXOG SYF2 MAX
TDRD6 TBX20 TRMT5 POU2F3 LIN28A ZFP41 BYSL SLC34A1 HOXA3 MGME1 NMI RFX1 KDM4C GCK TCF21 LDHB TAF4 ZNF718 SRRM4 SLC19A1 DHODH EHMT2 CSNK2A1 BAD DHX32
ZNF85 CASZ1 AP5S1 MAML3 SLC28A1 MEF2D GAD1 MED22 DICER1 RBMY1D NMNAT3 SPTSSB ZNF157 CSTF2T FAH FERD3L PSMD12 SLC25A32 NR4A3 ELOA SPEN PPARD EDF1 PSMB11 PMM2
MAFF GCLC HAO1 ARSD ZNF773 FOXA1 ZFP69B ID2 GTF3C4 CPOX IBA57 RNASE7 KANK2 NEIL2 TAF8 PKLR RBBP8 ANGPT1 MMACHC IGHMBP2 FANCL SRPK1 NME3 GPC5 OVOL2
HOXD13 VNN3P MBD3L3 MYNN ZNF547 FBL PUS1 NSD2 COX10 RNASEH1 THOC7 PPARGC1A CYP3A4 NR3C2 ERCC1 CHTOP ZNF709 ESRP1 POMC NAGLU SWI5 CDX4 NEIL1 SERTAD2 ENDOG
RAD9A MAPK11 SOX9 ZNF256 ZNF784 PHF21A PCYOX1 TYMS MZF1 GABPB1 UNCX DTX3L CEBPA SIN3A PSMD9 DUSP11 CEP164 GPT2 EIF4A1 FOSB MYF6 TLX2 E2F3 PNRC2 LBH
RRN3 ZNF426 NKRF CRX APOBEC3G ZNF583 ENPP3 HOXB1 POLA2 STRA13 EFCAB6 FOXD4L4 ATP6V1B2 TBXT SLC17A1 TCF7L2 NR5A1 MYO1E HNRNPC FOXN2 CDC25A PATL1 ELK3 CYP2D6 IL16
PICK1 ATP5ME ZNF75A ATRIP GZF1 RBFOX3 ARSA COPS2 CMPK1 EPAS1 ARL6IP4 ZC3H12B SLC5A6 CENPF ABRAXAS1 SUMO1 ASCC1 DHX57 THNSL1 ALAS1 REV1 MOCS1 WDR74 PITX2 SLC22A4
EXOSC9 SOX30 ZNF521 IVD RPA2 DCXR MRPL12 PHTF2 ACD CMTR2 SULT1C4 FOXE3 ZBTB44 PSMC2 STOML2 NUDT2 CLASRP IGF2 MED30 ZNF660 ATXN3 ZNF830 NCOA5 ZNF711 NELFCD
PAN2 ZNF35 CPSF2 KMT5C TBX4 ALX4 EIF4B DNTT PDE1A GGT6 DMAP1 ZNF548 ORC4 ARHGAP35 E2F1 ZNF223 ATF2 DPYS ZNF358 RRAGC ZNF296 FOXE1 CTBS PTHLH MARS1
TERF2 ZNF34 SSX1 SMUG1 MAP3K9 RRP8 NOSTRIN AMD1 ZNF460 NRBF2 AKR1B10 OGDH METTL3 TOX3 ZNF764 NUDT12 ABHD3 CHI3L2 U2SURP SPO11 RIOX2 TSLIG1 PARS2 FOXL2 MLXIP
BAAT AOC3 MIER2 SMNDC1 ERBB2 JAZF1 CCAR2 STAT2 CPN1 SRM TRMT10A WT1 POLR2A HOXA6 CDC7 RBM6 CCNB1IP1 MAP2K6 FEZF2 CELF6 AOC1 NAPRT TARS1 PPA1 NUP188
CARD11 ZNF644 SLC2A9 CRMP1 ELAVL4 CHST7 CITED2 HUWE1 PDE5A ZNF138 SLC6A6 NR3C1 PRPS1 PRR13 CHSY3 DCANP1 ETS1 HES6 MTRR GTF2B CTBP1 SERINC1 NUP58 SNRNP40 AGO4
HOXA11 SRSF2 MEIS1 PAXX CHD5 SKOR1 UVSSA LCOR POU3F3 AMDHD1 PRDM10 FUT8 ZNF605 PRPF31 DRG1 E2F8 TSR2 TFCP2L1 ZXDA TTF1 ADCY5 HTT HOXA5 AKAP17A TSHZ3
NME8 AASS EID2 ZNF799 EIF2B4 ETV3 SERPINE1 NOL8 KPNA2 MAML1 ZNF613 CEBPG HBP1 NUP50 VDR ZIK1 ZNF142 ECE1 NSMCE4A SLU7 HSF5 MITF PGD SHPRH MEIOB
PREB ELAC1 TCEAL4 SERINC3 NEU4 SOX15 SPR PPIL1 THAP1 MED11 HIVEP3 P4HB POU4F2 PNKP ZNF572 ZNF781 ST3GAL6 CDKN2B PCSK5 OTP KPNA1 TCIRG1 SGPL1 PCK2 RIPPLY1
CIRSR CUX1 GRIN2A HNRNPA3 STAT5B SAP30L DTL TSEN2 DUS2 CITED1 PTCD1 TAF11 ZNF408 TAF1B DNAJC2 ASXL1 NT5C3B BCKDHA SAFB FUBP1 CUL4A KLF16 MSGN1 ZNF653 ZNF615
PPP2CA LHB CC2D1A SPTLC3 NUDT4 MED12L EYA2 RAX ZFP62 RB1CC1 MMS19 ZNF200 ERI2 SMPD2 RAG2 PRDM12 POLD4 LCAT PBX3 SMG1 CELF4 TAF12 UCK2 MCRS1 ADI1
TCN2 SPTB DNAJB11 ZBTB8B ZNF80 PCCA NANOG RPL28 RSAD1 RPE DNTTIP2 SLC35D2 ZBTB47 ZNF787 NOP14 PSIP1 EGLN3 DHX34 POU3F1 UCHL5 ZNF32 SNIP1 LSM8 LHX1 VRTN
RPL3L MGST1 SULT1A2 ZNF506 ARNT ZNF280D ZBTB43 ACIN1 PDE3A SMYD1 CTBP2 RPS27 REXO2 TRMU ZNF813 JDP2 MLX ATP5F1C PROX2 NT5C3A TBX1 ECD MSH5 NAP1L1 ST8SIA1
MCMDC2 CBX4 GLYAT DPEP1 EID3 PDXK TNFRSF1A GUCA2B CGAS BARD1 KDM3B EHF CEMIP RPS12 IRF3 SP1 HEY1 SOX12 MMAB TRMT10C ZNF662 DHFR ZSCAN10 ONECUT1 ZNF837
ZKSCAN7 CALCOCO1 ZNF714 ZBTB34 PSTK ERH HOXD11 ZNF418 BABAM1 PGLYRP2 PLA2G6 TRAF7 PCNA KLF17 MECOM HOGA1 ANXA1 SLC16A9 CWC22 HMMR TFPT BACH1 KDM4B TARBP1 ZBTB9
APOBEC4 WWTR1 ALKBH2 MLF1 ATP5MC3 HOXA4 TRMT2A ISG20 KDM4A ZNF879 RBMS2 AMBP CAT GATA2 TET2 ALAS2 ZNF268 MPP1 ZNF729 ATF7IP ZNF416 PSEN2 SP3 PHOX2A KCNIP3
SPTLC1 CARMIL1 STS FGF2 PIAS1 POU6F1 RAD18 EXOSC2 LSM10 IRF7 CIDEC HAGH TFCP2 PSMB8 SNRPG RBPJL SMARCC1 ZNF350 ZFP3 CELF1 DUT GMEB1 SERTAD3 HUS1B RLIM
PHB1 INO80C PRPS1L1 ZKSCAN2 GPATCH1 ZNF596 H1-0 RPS17 MT-ATP8 PCBP1 DDN COMMD6 ZNF862 TDO2 TWIST1 MCM3 GSTO2 DNA2 MRM2 TLCD3B NIPSNAP2 PLA2G1B RPL41 AHCYL1 ZNF782
RREB1 PAPOLA ZMYND15 TYR VGLL3 LHX5 TRDMT1 POP5 POLB RANBP2 RNASEK PSMB4 SF3A3 REL IGFBP4 DDX5 NSUN5 BLVRA ARSI RLF BCDIN3D TYW2 NCOA4 LHX6 RTEL1
ZSCAN2 ZKSCAN3 ERCC4 MOCS3 RBM10 MPP3 STRA8 ZNF585A ZNF100 E2F6 CRTAP PHF2 PSMB7 HNRNPF TAF7 PSMB1 PSMA5 TP53BP1 PLA2G4F HMGA1 ZNF567 DNM2 KHDRBS2 PROX1 GPLD1
RUNX1T1 NLK UCKL1 NIF3L1 NME1 NT5C1A ATP5MF PMM1 TET3 NT5C DPYSL4 E2F5 NUDT1 TERT MTOR SMOX INO80 APLF DRD1 SNRPE HAL GRHL1 BCAN AUH ATF6
CHD4 CNOT8 SRSF6 MED10 TMEM18 GFPT1 GALC ZNF282 ADAD1 CRY2 HDGF ZBTB12 TAF6L CPSF3 ABCG2 INTS6 FANCD2 IDH1 ZNF577 APOBEC3F VNN2 NFATC2 ACACB TALDO1 WTAP
ATP5MC1 AARS2 PRPS2 NFKBIB DMRT3 MED14 HPSE2 TLE5 TRAPPC2 HEY2 NCAPG TFEB FUBP3 RNF2 AIMP2 ZNF48 FOXJ2 ZNF746 PLA2G4C ZNF415 UQCRB LGALS3 LOXL2 ZNF43 MED28
TCF25 ZNF530 SUPV3L1 ATN1 ZNF669 THRAP3 DCTD ST3GAL1 KLF6 ZSCAN31 RRM1 NR4A2 RORA IRF1 GALNS GXYLT1 CGA PSME4 ERCC6L2 HMG20B TUT7 L3MBTL1 ZNF239 HAS1 BRD2
DHX35 CNOT2 CHEK1 FMO2 SON MAPK3 ATF3 SAP25 ADCY10 KCNAB2 HYAL4 SSRP1 ZNF675 HMGB1 TRMT13 TOPBP1 PSPC1 FOXP4 LAGE3 CDO1 ZNF234 SERTAD1 SPTLC2 RPP25 AADAT
CDK2AP1 RNF168 NR0B1 PTBP3 CDCA7 INO80D ELOC NUP85 GSTP1 AKT1 PPM1A AZIN2 DNMT3B MYCBP2 ZNF823 TP53INP1 FLNA PAN3 ATP5MC2 NOL6 DAXX GLS2 TATDN1 ZNF765 ZNF117
E2F4 SMAD1 AGK CREB3L1 ZNF529 BATF PPRC1 EXOSC3 ZNF480 ZNF705G CLN8 SMAD7 TEX2 AZGP1 ENPP2 PRELP HMGA2 ABCE1 GLO1 DCT AP5Z1 KAT6A RPL30 ZNF541 SRF
ASCL2 CHPF2 NCAPH2 ZNF512 ASXL3 ZNF726 FOXQ1 GTF3C5 ZMIZ2 TRMT61B SCLY RBL2 PSAT1 DLG4 ZNF850 DCN ZNF347 CCN2 FOXJ3 ZFP90 ZNF274 ZNF221 DHX37 CTU2 OAS3
PRPF38B ALDOB CSDC2 SNAPC1 CTPS1 GBA2 CTSZ PLPP2 NUDT15 SLC35D1 WBP4 ASCL1 SOX4 NAA15 ZNF805 EDC4 SRSF8 POLR2E ZNF835 DDX4 SLC25A39 ZSCAN5A HOXD9 FOXO3 BTK
SOX8 YY1AP1 DHX30 XPNPEP1 BAZ2A CDYL FOXP3 PADI2 DCLRE1B ZNF250 ZNF655 EME2 ZBTB35 TBR1 POLR3GL RAE1 PSEN1 ATP6AP2 ZNF462 DDAH1 RTF1 DMRTA1 TXNL4A RFX6 SPCS3

Link: http://amigo.geneontology.org/amigo/term/GO:0006807
